Organism: Homo sapiens
Source: Enrichr library CellMarker 2024
Set type: marker genes of a cell type
Resource: http://bio-bigdata.hrbmu.edu.cn/CellMarker/

Genes (18):
- CCR5 (C-C motif chemokine receptor 5)
- CD4 (CD4 molecule)
- CXCR3 (C-X-C motif chemokine receptor 3)
- CXCR6 (C-X-C motif chemokine receptor 6)
- DPP4 (dipeptidyl peptidase 4)
- HAVCR2 (hepatitis A virus cellular receptor 2)
- IFNGR1 (interferon gamma receptor 1)
- IL12RB1 (interleukin 12 receptor subunit beta 1)
- IL18 (interleukin 18)
- IL18R1 (interleukin 18 receptor 1)
- IL2 (interleukin 2)
- KLRD1 (killer cell lectin like receptor D1)
- MYDGF (myeloid derived growth factor)
- STAT1 (signal transducer and activator of transcription 1)
- STAT4 (signal transducer and activator of transcription 4)
- TBX21 (T-box transcription factor 21)
- TNF (tumor necrosis factor)
- TNFSF11 (TNF superfamily member 11)

Gene list: T Helper1 (Th1) Cell Undefined Human
